# ptosis

Organism: Mus musculus
Source: Alliance of Genome Resources disease annotations
Evidence codes: IEA electronic annotation

An eye disease characterized by the drooping or falling of the upper or lower eyelid.

Associated genes (9):
- Tubb1 (tubulin, beta 1 class VI): implicated via orthology, IEA based on TUB2 (Sce)
- Tubb6 (tubulin, beta 6 class V): implicated via orthology, IEA based on TUB2 (Sce)
- Tubb5 (tubulin, beta 5 class I): implicated via orthology, IEA based on TUB2 (Sce)
- Tubb4b (tubulin, beta 4B class IVB): implicated via orthology, IEA based on TUB2 (Sce)
- Tubb2a (tubulin, beta 2A class IIA): implicated via orthology, IEA based on TUB2 (Sce)
- Tubb3 (tubulin, beta 3 class III): implicated via orthology, IEA based on TUB2 (Sce)
- Foxc2 (forkhead box C2): implicated via orthology, IEA based on FOXC2 (Hsa)
- Tubb2b (tubulin, beta 2B class IIB): implicated via orthology, IEA based on TUB2 (Sce)
- Tubb4a (tubulin, beta 4A class IVA): implicated via orthology, IEA based on TUB2 (Sce)

Further genes annotated to more specific terms (13):
Pnpla6, Colec11, Med12, Acta2, Actg1, Kat6b, Pnpla7, Actbl2, Actb, Actg2, Phox2a, Acta1, Actc1

Identifier: DOID:0060260
Synonyms: blepharoptoses; blepharoptosis; drooping eyelid; Eyelid Ptoses; eyelid ptosis
Parent terms: is a eyelid disease
Child terms with annotated genes: Baraitser-Winter syndrome (7); Ohdo syndrome (2); 3MC syndrome 2 (1); congenital fibrosis of the extraocular muscles 2 (1); Oliver-McFarlane syndrome (2)
